Organism: Homo sapiens
Source: Harmonizome dataset GeneRIF Biological Term Annotations
Set type: biological term
Association: gene-biological term associations from literature-supported statements describing functions of genes
Measurement: association by literature curation

Genes (7):
- CD9 (CD9 molecule)
- FCER1A (Fc epsilon receptor Ia)
- MAPK8 (mitogen-activated protein kinase 8)
- OAS1 (2'-5'-oligoadenylate synthetase 1)
- OAS3 (2'-5'-oligoadenylate synthetase 3)
- RNASEL (ribonuclease L)
- SHC1 (SHC adaptor protein 1)

Gene list: p46
